# PRPF4

Organism: Homo sapiens
Source: Enrichr library huMAP
Set type: proteins that physically interact with the named protein or belong to its complex
Resource: http://proteincomplexes.org/

Genes (30):
CDC5L, CENATAC, DDX23, DHX15, EFTUD2, NUDT21, PQBP1, PRPF19, PRPF3, PRPF31, PRPF6, PRPF8, SART1, SF3A1, SF3A2, SF3A3, SF3B1, SF3B3, SF3B4, SNRNP200, SNRNP40, SNRPA1, SNRPD1, SNRPD2, SNU13,
SNW1, TFIP11, TPR, TUT1, USP39
